Organism: Gallus gallus
Source: miEAA, miRBase Chromosomes mature

microRNAs (2):
- gga-miR-7478-5p
- gga-miR-7478-3p

microRNA set: AADN04002235.1
